GO term: sexual sporulation resulting in formation of a cellular spore
Species: Saccharomyces cerevisiae S288C
Database: Gene Ontology annotations
Description: The formation of spores derived from the products of meiosis. A cellular spore is a cell form that can be used for dissemination, for survival of adverse conditions because of its heat and desiccation resistance, and/or for reproduction.
Identifier: GO:0043935
Parent terms: is a sporulation resulting in formation of a cellular spore; is a sexual sporulation
Child terms with annotated genes: ascospore formation (120)
Aspect: biological process
Evidence codes: IMP mutant phenotype

Genes annotated directly (4):
- YNL018C (uncharacterized protein): acts upstream of or within, IMP PMID:36441813
- HHT2 (histone H3): involved in, IMP PMID:20713519
- HHT1 (histone H3): involved in, IMP PMID:20713519
- YNL034W (uncharacterized protein): acts upstream of or within, IMP PMID:36441813

Further genes annotated to more specific terms (120):
- ACT1 (actin)
- ADY3 (Ady3p)
- ADY4 (Ady4p)
- AMA1 (Ama1p)
- AQY1 (Aqy1p)
- ARP2 (actin-related protein 2)
- ATG26 (sterol 3-beta-glucosyltransferase)
- ATG45 (Atg45p)
- BMH1 (14-3-3 family protein BMH1)
- BMH2 (14-3-3 family protein BMH2)
- BUD30 (Dubious open reading frame; unlikely to encode a functional protein, based on available experimental and comparative sequence data; not conserved in closely related Saccharomyces species; 96% of ORF overlaps the verified gene RPC53; diploid mutant displays a weak budding pattern phenotype in a systematic assay)
- CDA1 (chitin deacetylase CDA1)
- CDA2 (chitin deacetylase CDA2)
- CHS3 (chitin synthase CHS3)
- CHS5 (Chs5p)
- CRR1 (putative glycosylase)
- CWP1 (Cwp1p)
- DIT1 (Dit1p)
- DIT2 (putative cytochrome P450)
- DON1 (Don1p)
- DTR1 (Dtr1p)
- EMI2 (putative glucokinase)
- END3 (End3p)
- ERV14 (cornichon family protein)
- FKS1 (1,3-beta-D-glucan synthase)
- FKS3 (putative 1,3-beta-D-glucan synthase)
- FMP45 (Fmp45p)
- GAS2 (1,3-beta-glucanosyltransferase)
- GAS4 (1,3-beta-glucanosyltransferase)
- GIP1 (protein phosphatase regulator GIP1)
- GLC7 (type 1 serine/threonine-protein phosphatase catalytic subunit GLC7)
- GPA2 (guanine nucleotide-binding protein subunit alpha)
- GPB2 (Gpb2p)
- GSC2 (1,3-beta-glucan synthase GSC2)
- IML3 (Iml3p)
- IRC14 (Dubious open reading frame; unlikely to encode a functional protein, based on available experimental and comparative sequence data; partially overlaps the verified gene YOR136W; null mutant displays increased levels of spontaneous Rad52 foci)
- IRC18 (Irc18p)
- IRC19 (Irc19p)
- ISC10 (Isc10p)
- LDO16 (Ldo16p)
- LDS1 (Lds1p)
- LDS2 (Lds2p)
- LOH1 (Loh1p)
- MCK1 (serine/threonine/tyrosine protein kinase MCK1)
- MPC54 (Mpc54p)
- MRE11 (MRX complex nuclease subunit)
- MSO1 (Mso1p)
- MSS4 (1-phosphatidylinositol-4-phosphate 5-kinase)
- MUM3 (Mum3p)
- OSW1 (Osw1p)
- OSW2 (Osw2p)
- OSW7 (Osw7p)
- PAU8 (seripauperin PAU8)
- PFS1 (Pfs1p)
- PMD1 (Pmd1p)
- QDR1 (multidrug transporter)
- QDR3 (Qdr3p)
- RAS2 (Ras family GTPase RAS2)
- RHO1 (Rho family GTPase RHO1)
- RIM101 (alkaline-responsive transcriptional regulator RIM101)
- RIM11 (serine/threonine protein kinase RIM11)
- RIM21 (Rim21p)
- RIM9 (Rim9p)
- RPS9A (40S ribosomal protein uS4 RPS9A)
- RRT12 (Rrt12p)
- RRT8 (Rrt8p)
- SDH5 (succinate dehydrogenase assembly factor SDH5)
- SEC14 (phosphatidylinositol/phosphatidylcholine transfer protein SEC14)
- SEC2 (guanine nucleotide exchange factor SEC2)
- SEC4 (Rab family GTPase SEC4)
- SET1 (histone methyltransferase SET1)
- SET2 (histone methyltransferase SET2)
- SHC1 (Shc1p)
- SHE10 (She10p)
- SHP1 (protein phosphatase regulator SHP1)
- SMA1 (Sma1p)
- SMA2 (Sma2p)
- SMK1 (mitogen-activated protein kinase SMK1)
- SNC1 (SNAP receptor SNC1)
- SNC2 (SNAP receptor SNC2)
- SPO1 (putative carboxylic ester hydrolase)
- SPO14 (phospholipase D)
- SPO16 (Spo16p)
- SPO19 (Spo19p)
- SPO20 (Spo20p)
- SPO21 (Spo21p)
- SPO24 (Spo24p)
- SPO71 (Spo71p)
- SPO73 (Spo73p)
- SPO74 (Spo74p)
- SPO75 (Spo75p)
- SPO77 (Spo77p)
- SPR1 (glucan 1,3-beta-glucosidase)
- SPR28 (septin SPR28)
- SPR3 (septin SPR3)
- SPR6 (Spr6p)
- SPS1 (putative serine/threonine protein kinase SPS1)
- SPS100 (Sps100p)
- SPS18 (Sps18p)
- SPS19 (2,4-dienoyl-CoA reductase (NADPH))
- SPS2 (Sps2p)
- SPS22 (Sps22p)
- SPS4 (Sps4p)
- SSO1 (syntaxin)
- SSO2 (syntaxin)
- SSP1 (Ssp1p)
- SSP2 (Ssp2p)
- SUR7 (Sur7p)
- SWM1 (Swm1p)
- TEP1 (putative phosphatidylinositol-3,4,5-trisphosphate 3-phosphatase)
- VID28 (glucose-induced degradation complex subunit VID28)
- VPS13 (membrane morphogenesis protein VPS13)
- VPS54 (Vps54p)
- YLR269C
- YNL194C (uncharacterized protein)
- YNL296W
- YOR338W (uncharacterized protein)
- YPL205C
- YSW1 (Ysw1p)
- YVH1 (tyrosine protein phosphatase YVH1)
